# URYVL

Organism: Caenorhabditis elegans
Source: Alliance of Genome Resources curated wild-type expression

Neuron, presynaptic in ring, ending in head

Genes expressed here (41):
- ceh-82 (Homeobox domain-containing protein): (L4 larva Ce, in situ reporter) PMID:32814896
- ceh-21 (Homeobox protein ceh-21): (L4 larva Ce, in situ reporter) PMID:32814896
- pros-1 (Homeobox protein prospero homolog 1): (L4 larva Ce, in situ reporter) PMID:32814896
- vab-3 (Paired box protein 6 homolog): (Nematoda Life Stage, in situ reporter) PMID:24243022
- ceh-74 (Homeobox domain-containing protein): (L4 larva Ce, in situ reporter) PMID:32814896
- ceh-41 (Homeobox domain-containing protein): (L4 larva Ce, in situ reporter) PMID:32814896
- dkf-2 (Serine/threonine-protein kinase dkf-2): (Nematoda Life Stage, in situ reporter) PMID:19671928
- ceh-58 (Homeobox domain-containing protein): (L4 larva Ce, expression assay) PMID:32814896
- ocr-2 (Ion transport domain-containing protein): (Nematoda Life Stage, in situ reporter) PMID:33378642
- ceh-39 (Homeobox protein ceh-39): (L4 larva Ce, in situ reporter) PMID:32814896
- ser-1 (G-protein coupled receptors family 1 profile domain-containing protein): (Nematoda Life Stage, in situ reporter) PMID:17443782
- unc-103 (Cyclic nucleotide-binding domain-containing protein;Potassium voltage-gated channel unc-103): (Nematoda Life Stage, in situ reporter) PMID:16399684
- ceh-88 (Homeobox domain-containing protein): (L4 larva Ce, in situ reporter) PMID:32814896
- glr-1 (Glutamate receptor 1): (Nematoda Life Stage, in situ reporter) PMID:7477293; (Nematoda Life Stage, in situ reporter) PMID:11222641; 2 more
- ceh-44 (Homeobox protein cut-like ceh-44): (L4 larva Ce, expression assay) PMID:32814896
- ceh-18 (Homeobox protein ceh-18;POU domain protein): (L4 larva Ce, in situ reporter) PMID:32814896
- unc-86 (Transcription factor unc-86): (Nematoda Life Stage, immunohistochemistry) PMID:2257628; (L4 larva Ce, expression assay) PMID:32814896; 1 more
- lim-7 (LIM/homeobox protein lim-7): (L4 larva Ce, in situ reporter) PMID:32814896
- tol-1 (TIR domain-containing protein): (Nematoda Life Stage, in situ reporter) PMID:33378642; (Nematoda Life Stage, in situ reporter) PMID:26279230; 1 more
- lin-41 (Protein lin-41): (Nematoda Life Stage, expression assay) PMID:35622497
- zfh-2 (Zinc Finger and Homeobox;Zinc finger homeobox protein 4;Zinc finger protein): (L4 larva Ce, expression assay) PMID:32814896
- acc-2 (Acetylcholine-gated chloride channel subunit acc-2): (Nematoda Life Stage, in situ reporter) PMID:33378642
- pdfr-1 (Calcitonin receptor-like protein 1): (Nematoda Life Stage, in situ reporter) PMID:23143519
- ceh-89 (Homeodomain-only protein): (L4 larva Ce, expression assay) PMID:32814896
- exc-7 (RRM domain-containing protein): (newly molted young adult hermaphrodite Ce, expression assay) PMID:32550450
- ceh-30 (Homeobox protein ceh-30): (L4 larva Ce, in situ reporter) PMID:32814896
- glr-4 (GLutamate Receptor family (AMPA)): (Nematoda Life Stage, in situ reporter) PMID:11222641; (Nematoda Life Stage, in situ reporter) PMID:33378642
- acr-5 (Acetylcholine receptor subunit alpha-type acr-5): (Nematoda Life Stage, in situ reporter) PMID:33378642
- ceh-48 (One cut domain family member): (L4 larva Ce, in situ reporter) PMID:32814896
- ceh-38 (Homeobox protein ceh-38;One cut domain family member): (L4 larva Ce, in situ reporter) PMID:32814896
- glr-5 (GLutamate Receptor family (AMPA)): (Nematoda Life Stage, in situ reporter) PMID:11222641
- flp-8 (FMRF-Like Peptide): (Nematoda Life Stage, in situ reporter) PMID:33378642
- pdf-1 (Pigment dispersing factor homolog pdf-1): (Nematoda Life Stage, in situ reporter) PMID:33378642
- ceh-100 (Homeobox domain-containing protein): (L4 larva Ce, expression assay) PMID:32814896
- lgc-53 (Neur_chan_memb domain-containing protein): (Nematoda Life Stage, in situ reporter) PMID:27984591
- dop-3 (Dopamine receptor 3): (Nematoda Life Stage, in situ reporter) PMID:33378642
- ceh-32 (Homeobox protein ceh-32): (L4 larva Ce, expression assay) PMID:32814896
- nsy-7 (Transcription factor nsy-7): (L4 larva Ce, in situ reporter) PMID:32814896
- srh-15 (Serpentine Receptor, class H): (Nematoda Life Stage, in situ reporter) PMID:33378642
- ceh-63 (Homeobox protein ceh-63): (L4 larva Ce, in situ reporter) PMID:32814896
- eat-4 (Major facilitator superfamily (MFS) profile domain-containing protein;putative vesicular glutamate transporter eat-4): (Nematoda Life Stage, in situ reporter) PMID:24243022; (Nematoda Life Stage, in situ reporter) PMID:33378642

Identifier: WBbt:0004920
Parent terms: is a URY; is a head neuron; part of anterior ganglion (post)
